GOBP_VESICLE_FUSION_WITH_GOLGI_APPARATUS
Homo sapiens, MSigDB 2026.2.Hs, GO biological process

vesicle fusion with Golgi apparatus

Exact source: GO:0048280

Members (8):
- BET1 (Bet1 golgi vesicular membrane trafficking protein)
- VTI1A (vesicle transport through interaction with t-SNAREs 1A)
- YIPF4 (Yip1 domain family member 4)
- YIPF5 (Yip1 domain family member 5)
- USO1 (USO1 vesicle transport factor)
- VAMP7 (vesicle associated membrane protein 7)
- YIPF7 (Yip1 domain family member 7)
- VTI1B (vesicle transport through interaction with t-SNAREs 1B)
